# embryonic longitudinal glial cell

Organism: Drosophila melanogaster
Source: Alliance of Genome Resources curated wild-type expression

Embryonic glial cell that is derived from the longitudinal glioblast (LGB) (Beckervordersandforth et al., 2008). It lies at the interface between the cell body rind and the synaptic neuropil of the ventral nerve cord (Ito et al., 1995). There are nine of these cells per hemineuromere in the late embryo (Ito et al., 1995; Beckervordersandforth et al., 2008). Two of these cells are produced by the first (symmetric) division of the LGB and they migrate medially (Klambt and Goodman, 1991). One of the two initial progeny differentiates into the lateral posterior longitudinal glial cell and the other divides to generate the other eight longitudinal glia (Klambt and Goodman, 1991; Peco et al., 2016). At embryonic stage 15 all of the interface glia are aligned dorsally in two rows above the longitudinal connectives (Ito et al., 1995). At early stage 16 two cells in the lateral row begin to move laterally, and one in the medial row moves ventrally along the medial border of the connective neuropil, passing by the cluster of midline glial cells (Ito et al., 1995). The ventral and lateral interface glia occupy their final (larval) positions by early stage 17 (Ito et al., 1995).

Genes expressed here (20):
- LanB1 (LanB1): (embryonic stage, RNA in situ) PMID:2808533
- gcm (glial cells missing): (embryonic stage 12, RNA in situ) PMID:7553844; (embryonic stage 9, in situ reporter) PMID:23276603; 15 more
- Eaat1 (Excitatory amino acid transporter 1): (first instar larval stage, in situ reporter) PMID:20980602; (embryonic stage 16, RNA in situ) PMID:20980602
- Dr (Drop): (embryonic stage 16, in situ reporter) PMID:9272951
- LanB2 (Laminin B2): (embryonic stage, RNA in situ) PMID:2808533
- pnt (pointed): (embryonic stage 13, RNA in situ) PMID:8223245; (embryonic stage 12, RNA in situ) PMID:8223245; 2 more
- Con (Connectin): (embryonic stage, protein expression) PMID:1505024
- repo (reversed polarity): (embryonic stage, in situ reporter) PMID:7926782; (embryonic stage, RNA in situ) PMID:7926782; 2 more
- naz (nazgul): (embryonic stage 11, RNA in situ) PMID:20980602; (dorsal closure stage, RNA in situ) PMID:20980602; 8 more
- Ntan1 (N-terminal amidohydrolase 1): (embryonic stage 16, in situ reporter) PMID:28306125
- axo (axotactin): (larval stage, RNA in situ) PMID:10037607; (embryonic stage 14, RNA in situ) PMID:10037607; 4 more
- N (Notch): (embryonic stage 13, immunohistochemistry) PMID:21447553
- sws (swiss cheese): (adult stage, immunohistochemistry) PMID:15772346
- GLaz (Glial Lazarillo): (embryonic stage 16, RNA in situ) PMID:10949044; (embryonic stage 15, RNA in situ) PMID:10949044; 4 more
- gcm2 (gcm2): (embryonic stage 13, RNA in situ) PMID:12167411; (embryonic stage 14, RNA in situ) PMID:12167411; 2 more
- LanA (Laminin A): (embryonic stage, RNA in situ) PMID:2808533
- pros (prospero): (embryonic stage 16, RNA in situ) PMID:1673362; (embryonic stage 15, RNA in situ) PMID:1673362; 2 more
- sty (sprouty): (embryonic stage, in situ reporter) PMID:11832242
- loco (locomotion defects): (embryonic stage 12, in situ reporter) PMID:8033206; (embryonic stage 16, in situ reporter) PMID:28306125
- htl (heartless): (embryonic stage 16, in situ reporter) PMID:20980602; (embryonic stage 15, in situ reporter) PMID:20980602

Further genes annotated to more specific terms (9):
mirr rau hkb zfh2 alrm eEF1alpha1 Gabat Nep4 ftz

Identifier: FBbt:00001311
Synonyms: embryonic interface glial cell; embryonic LG; IG
Parent terms: is a CNS glial cell; is a embryonic glial cell; is a longitudinal glial cell; part of embryonic ventral nerve cord
Child terms with annotated genes: embryonic dorsal longitudinal glial cell (10); embryonic lateral longitudinal glial cell (10); embryonic ventral longitudinal glial cell (11)
